Corynebacterium glutamicum R: curated Gene Ontology annotations
Source: UniProt-GOA
Evidence codes: EXP inferred from experiment; IDA direct assay; IMP mutant phenotype; ISS sequence or structural similarity

NAD+ binding (molecular function, GO:0070403)
- aroE (Quinate/shikimate dehydrogenase (NAD(+))): enables, ISS

glycerol kinase activity (molecular function, GO:0004370)
- glpK (Glycerol kinase): enables, ISS

phosphatase activity (molecular function, GO:0016791)
- hdpA (Dihydroxyacetone phosphatase): enables, IDA PMID:23108048

quinate 3-dehydrogenase (NAD+) activity (molecular function, GO:0030266)
- aroE: enables, ISS

shikimate 3-dehydrogenase (NAD+) activity (molecular function, GO:0052734)
- aroE: enables, ISS

extracellular region (cellular component, GO:0005576)
- cgR_2070 (Probable endopeptidase cgR_2070): located in, IDA PMID:19066885
- cgR_1176 (Uncharacterized peptidase cgR_1176): located in, IDA PMID:19066885

plasma membrane (cellular component, GO:0005886)
- shiA (Shikimate transporter): located in, EXP PMID:25406451

carbohydrate catabolic process (biological process, GO:0016052)
- hdpA: involved in, IMP PMID:23108048

chorismate biosynthetic process (biological process, GO:0009423)
- aroE: involved in, IMP PMID:19376919

glycerol metabolic process (biological process, GO:0006071)
- glpK: involved in, ISS

shikimate metabolic process (biological process, GO:0019632)
- aroE: involved in, IMP PMID:19376919
